PPY
Homo sapiens, Harmonizome dataset Pathway Commons Protein-Protein Interactions

pancreatic polypeptide. This gene belongs to the NPY family and it encodes a protein that is synthesized as a 95 aa polypeptide precursor in the pancreatic islets of Langerhans. It is cleaved into two peptide products; the active hormone of 36 aa and an icosapeptide of unknown function. The hormone acts as a regulator of pancreatic and gastrointestinal functions and may be important in the regulation of food intake. Plasma level of this hormone has been shown to be reduced in conditions associated with increased food intake and elevated in anorexia nervosa. In addition, infusion of this hormone in obese rodents has shown to decrease weight gain. [provided by RefSeq, Jul 2008] (NCBI Entrez Gene Database, 5539)

Link: http://www.ncbi.nlm.nih.gov/gene/5539
Set type: interacting protein
Association: protein-protein associations from low-throughput or high-throughput protein-protein interaction data
Measurement: association by data aggregation

Genes (1):
- NPY4R (neuropeptide Y receptor Y4)
